UGT2A1 (Homo sapiens): relations recorded in curated interaction databases

UGT2A1 interacts with NDRG1 (HPRD) [PMID 17220478]; NFKB1 (HPRD) [PMID 18045535]; NFKBIA (HPRD) [PMID 18045535]; RELA (HPRD) [PMID 18045535]; RPL9 (HPRD) [PMID 16169070]; RPL9P7 (HPRD) [PMID 16169070]; RPL9P8 (HPRD) [PMID 16169070]; UGT2A3 (BioGRID) [PMID 28514442, 33961781]; UGT2B15 (BioGRID) [PMID 33961781].